# La3+

Organism: Homo sapiens
Source: Harmonizome dataset Guide to Pharmacology Chemical Ligands of Receptors
Set type: ligand (chemical)
Association: receptor-ligand (chemical) associations by expert curation
Measurement: association by literature curation

Genes (14):
PKD2, PKD2L1, TRPC1, TRPC3, TRPC4, TRPC5, TRPC6, TRPC7, TRPM3, TRPM7, TRPM8, TRPV2, TRPV4, TRPV6

Link: http://www.guidetopharmacology.org/GRAC/LigandDisplayForward?ligandId=2434
